Transcription factor: NKX2-3 (NK2 homeobox 3)
Species: Homo sapiens
Database: ChEA3 tissue library, heart
Content: genes co-expressed with the factor in samples of this tissue

Co-expressed genes (300):
AMOT, CACNG4, HTR1E, FLRT3, PROM1, UGT3A2, SLC39A2, FOXA1, CCKBR, TOX3, CGN, NCAPD2P1, HNF1B, STAC, OVOL2, KRT19, IGDCC3, SRC, DGKK, KRT8, MINAR1, APELA, SALL1, TAC3, PRDM1,
NPY, SSBP3, CBX1, NR6A1, SLC4A8, CAPN13, CCDC34, SLC10A4, HAND1, ITLN2, TIMELESS, NASP, SKA1, LRRN1, PODXL, MAB21L2, IGLON5, KEL, OTX1, SACK1H, RAB25, VWA5A, SYT10, CLDN2, ESPL1,
DSCAM, ISL1, TTLL4, FOXF1, FGD6, NUCLEOLIN, DEPDC1B, CASK, HNRNPD, LRRTM1, TUBB, MCOLN3, SYTL5, SMARCC1, HIC2, NEO1, NCAPH, WFDC2, FGFR2, CRIPTOP7, RHOU, MYO6, KIF4A, NHERF1, UNC5D,
VANGL2, EZH2, DSG4, RPL17P22, SPDL1, RFX6, RAD51AP1, FOLR1, CSNK2A2, FZD5, ZNF93, EPHA6, VIL1, ST8SIA3, PRDM6, PITX2, ADAMTS18, GRHL2, AIM2, NCCRP1, RBBP8NL, NUP50, RP11-142C4.4, RUBCNL, ERVV-2,
TRPM6, FKBP1AP2, AC012501.3, NRP2, CDCA7, CSRP2, IHH, BMF, PSTPIP2, RNASEH1P1, FOXF2, APOC1, BCL9, RASSF10, GPRC5C, CSE1L, HNF4A, CPSF3, POLA1, SEPTIN3, FAM89A, RFWD3, CDC6, RPL6, ZNF280B,
ESRP1, RP11-1035H13.3, RP11-551G24.2, SCAF4, SGPL1, GLYATL1P2, TRIM71, SOFU1, GYG2, HOXB5, LINGO2, H2AZ1, MACROH2A2, PNN, FANCI, RPL5, PTPN13, PEG10, AADAT, KCNK10, SPTBN2, EXO1, TXNP5, HACD3, F7,
RIPPLY3, HHEX, SIN3A, WDHD1, INAVA, KDM1A, MYBL2, CHRNA3, RSPO4, DRD2, PRKD1, CCNB2, FGFR3, STXBP5L, MEX3A, GLYATL2, CPAP, CEP72, JADE3, PASK, TIAM1, ZC4H2, ATOH1, TRIM6, LYPD6B,
ZNF608, APEX1, CAB39P1, LYPD6, TMEM98, USP51, RRM2, STOX1, OR7E117P, GLYATL1P4, TMEM88, PAICS, BMP4, KIF15, CXCR4, ENO1P2, CHEK1, ZNF334, CNTNAP4, DTL, EPHB2, STIL, DUSP6, GINS2, HJURP,
PABPC1, CDK4, ACVR2B, KIF24, DSG2, CHRNB4, CTC-260E6.7, GINS1, CTSV, TPM3P9, FANCD2, PCDH8, DLGAP5, ACRV1, POLD3, CYB5D1, CCDC77, MCM6, MDK, IPO5P1, ISX, CELF3, ZNF516, ALG8, ALDH7A1,
SMARCD1, PTCH1, BMPER, CPN1, PAQR8, CSTF3, CDC7, SV2A, FOXM1, KIAA1958, NPM1, NEMP1, RAD54L, P3H2, TMEM31, CDC25C, RFC3, SMC1A, ENPP2, HNRNPA2B1, MASTL, FBXO5, KIF23, HAPLN4, NPM1P43,
SRSF7, SMC3, PRRC2C, TPM3P6, MCM10, AUNIP, SLBP, SMARCA4, PRIM1, RP11-142C4.5, KDM6A, BUB1B, SLC25A39P1, SLC17A8, PMEL, PLPPR1, RP11-65E22.2, KIT, ZBTB39, GOLM1, KIF5C, SPTSSB, CCNE1, PROKR1, MKI67,
UGT3A1, CDC25A, CIT, YWHAE, RMI2, FIRRM, YTHDF1, NCAPG, H3P6, NRM, AKAP4, ZNF280C, ZNF391, LMNB1, SAP130, BCORL1, ODC1, GTSE1, EXPH5, POLE, SOST, ERRFI1, RSL24D1P3, NME4, BRD8
